# R8stL

Organism: Caenorhabditis elegans
Source: Alliance of Genome Resources curated wild-type expression

Post-embryonic cell of pedigree TL.appaaapp, male sensory rays, structural cell.

Genes expressed here (5):
- mab-7 (Protein male abnormal 7): (Nematoda Life Stage, in situ reporter) PMID:17959165
- ram-5 (ZP domain-containing protein): (Nematoda Life Stage, in situ reporter) PMID:10899109
- srd-1 (Serpentine receptor class delta-1): (Nematoda Life Stage, in situ reporter) PMID:7585938
- sin-3 (Paired amphipathic helix protein sin-3): (Nematoda Life Stage, in situ reporter) PMID:17506990
- unc-130 (Forkhead box protein unc-130): (Nematoda Life Stage, in situ reporter) PMID:11018016

Identifier: WBbt:0003986
Synonyms: TL.appaaapp
Parent terms: is a post-embryonic cell; is a ray structural cell; part of ray 8 left
